# basic amino acid transport (GO:0015802)

Organism: Saccharomyces cerevisiae
Source: YeastEnrichr library GO Biological Process 2018
Set type: genes annotated to a Gene Ontology biological process

Genes (11):
- LYP1 (lysine permease)
- RHB1 (putative GTPase RHB1)
- VBA1 (Vba1p)
- VBA2 (Vba2p)
- VBA5 (basic amino acid transporter)
- YHC3 (amino acid transporter YHC3)
- VBA4 (Vba4p)
- CAN1 (arginine permease CAN1)
- VBA3 (basic amino acid transporter)
- ALP1 (arginine permease ALP1)
- HIP1 (histidine permease)
